HIVEP1 (HIVEP zinc finger 1)
Homo sapiens, GTRD 20.06

Method: at least one ChIP-seq meta-cluster of the factor in the promoter, -1000 to +100 bp from the transcription start site

Bound genes (5):
ENSG00000248884, RNU5D-1, RNU5E-4P, RNU5E-6P, USP30
